signal recognition particle receptor complex
Homo sapiens, Gene Ontology annotations

A transmembrane heterodimeric protein located in the membrane of the rough endoplasmic reticulum. Both subunits contain GTPase domains with which signal recognition particle interacts. In the presence of GTP and SRP receptor, SRP is released from the ribosome-nascent chain complex.

Identifier: GO:0005785
Synonyms: SR complex
Parent terms: is a membrane protein complex; is a endoplasmic reticulum protein-containing complex; part of rough endoplasmic reticulum membrane
Aspect: cellular component
Evidence codes: EXP inferred from experiment; IBA biological aspect of ancestor; IEA electronic annotation; TAS traceable author statement

Genes annotated directly (4):
- RP9 (RP9 pre-mRNA splicing factor): colocalizes with, IEA
- SRP9 (signal recognition particle 9): part of, TAS PMID:7730321
- SRPRA (SRP receptor subunit alpha): part of, EXP PMID:16439358; IEA
- SRPRB (SRP receptor subunit beta): part of, EXP PMID:16439358; IBA
